microRNA set: GO0007229 integrin mediated signaling pathway
Species: Rattus norvegicus
Database: miEAA, miRWalk GO mature

microRNAs (5):
rno-miR-133b-3p, rno-miR-124-3p, rno-miR-29b-3p, rno-miR-133a-3p, rno-miR-30c-5p
